Organism: Homo sapiens
Source: Harmonizome dataset TISSUES Text-mining Tissue Protein Expression Evidence Scores
Set type: tissue
Association: protein-tissue associations from automated text-mining of biomedical literature
Measurement: association by text-mining

Genes (34):
- ACP3 (acid phosphatase 3)
- CTSK (cathepsin K)
- EMP1 (epithelial membrane protein 1)
- MMP9 (matrix metallopeptidase 9)
- MMP13 (matrix metallopeptidase 13)
- CTSS (cathepsin S)
- TNFRSF11B (TNF receptor superfamily member 11b)
- PTHLH (parathyroid hormone like hormone)
- TNFRSF11A (TNF receptor superfamily member 11a)
- TNFSF11 (TNF superfamily member 11)
- PHEX (phosphate regulating endopeptidase X-linked)
- BCAN (brevican)
- BMP2 (bone morphogenetic protein 2)
- PTH (parathyroid hormone)
- ALPG (alkaline phosphatase, germ cell)
- ALPL (alkaline phosphatase, biomineralization associated)
- ALPP (alkaline phosphatase, placental)
- VEGFB (vascular endothelial growth factor B)
- AZU1 (azurocidin 1)
- DLX5 (distal-less homeobox 5)
- GLI2 (GLI family zinc finger 2)
- ACAN (aggrecan)
- CTSA (cathepsin A)
- MGAT4C (MGAT4 family member C)
- RUNX2 (RUNX family transcription factor 2)
- CTSD (cathepsin D)
- FLT4 (fms related receptor tyrosine kinase 4)
- IHH (Indian hedgehog signaling molecule)
- VEGFA (vascular endothelial growth factor A)
- SPP1 (secreted phosphoprotein 1)
- GPI (glucose-6-phosphate isomerase)
- IBSP (integrin binding sialoprotein)
- COL18A1 (collagen type XVIII alpha 1 chain)
- HGF (hepatocyte growth factor)

Gene set: chondroclast
A giant cell of the class that is believed associated with the absorption of cartilage. (BRENDA Tissue and Enzyme Source Ontology, BTO_0000248)
